# PACADD-137

Organism: Homo sapiens
Source: Enrichr library DepMap CRISPR GeneDependency CellLines 2023
Set type: genes whose CRISPR knockout reduces the fitness of a cancer cell line
Resource: https://depmap.org/

Genes (414):
RRP36, NDUFA8, HAX1, COX4I1, DNLZ, RAB18, FAR2, BRAT1, CUL2, PDCL3, NRDC, PPP6C, C1D, TUBD1, IMMT, COX5B, SLC25A38, PPM1D, BCAP31, CTBP2, THAP5, DPY30, DDRGK1, SLC25A28, POLR2M,
UBAP2L, MRPL54, DUXA, RFC1, NDUFS2, UBE2Q1, EXOC4, HSPA14, KRTAP4-3, MRPS27, ARSB, MRPL15, TRMT6, ALDOC, PALB2, WDR26, GOLGA2, PNMA6A, HSD3B1, DLD, H2AC8, CXCL1, TEN1, POT1, MRPL14,
SYNCRIP, OGA, TMEM242, BAMBI, NDUFA2, RCOR1, KRTAP5-3, FKBP1A, GRSF1, VEZT, OR10A4, TMEM167A, GOLGA6B, PTBP1, PDZK1, HSF1, SLC4A5, DMAC1, ICE2, SLC6A8, KRTAP10-9, ERBB2, CYC1, MICOS10, MUS81,
ACD, CTRB2, LIAS, HAP1, SIMC1, CHTOP, NDUFB4, PGBD2, UQCRQ, MRM3, KATNB1, MT1G, MIB1, CAMLG, WARS2, MGAT1, ZMIZ1, PRCC, NDUFB5, POMK, AGAP2, SINHCAF, AP3S1, MRPS7, PDCD5,
MED19, GOLGA8R, AQP7, MRPL17, LSM12, STX4, MRPL28, TAFAZZIN, HUS1, SMAD7, TRIT1, RMND1, CCDC137, WDR73, MRPS18B, SLX4, FITM2, ATP5ME, TRMT10C, TRIM61, MIX23, NOTCH2, INTS10, ENO1, GPAT2,
RASA4, SSBP1, MAPRE1, CSDE1, XRCC4, LRRC37B, DICER1, NDUFB8, INHBE, OR7G2, MRPL58, CEP295, PLEKHN1, POLR1G, SCYL1, SH3BP5L, USE1, MRPL18, PNISR, COA3, RBM34, KRAS, XRCC2, PDSS1, COX6C,
RANBP1, RPUSD3, MRPS28, ATP2B1, DMRTC2, NDUFA9, FBXL6, THAP12, REXO2, MARCHF9, NCOA4, NME6, DDX28, MAPK1, PIGH, PHF12, MICOS13, WDR48, C17orf58, COX15, COXFA4, MPV17L2, RTN3, XPR1, HEXIM1,
EIF5B, PPM1G, TRUB2, KIAA2013, PRDM10, POLQ, METTL15, FRAT2, NDUFV2, EPOP, COA5, TAF6L, MPRIP, SLC25A33, PSD4, NDUFA6, SPECC1L, OR10T2, SOX9, TPM4, TSEN34, MPHOSPH6, OR1E2, PYURF, H3C11,
UBE3D, MTIF2, PCNX3, MRPL50, ARMC5, PRRC2A, IST1, ESYT1, PDSS2, CA5A, RCC1L, ABHD17A, CARM1, OR8I2, TOR2A, CEP135, KIF18B, ERAL1, LENG8, POLE3, PRKCI, NXT1, STAMBP, COA7, FERMT2,
COIL, MRPS6, MRPL12, EXOC8, IREB2, MDM4, GTPBP8, MRPL16, BPNT1, RTTN, NEMF, MEAF6, USP1, ZNF593, ZNF322, THRAP3, KRTAP12-4, EAF1, YIPF5, OR4C46, MARK2, UBR5, MRPS9, MRPL3, SOX4,
IGLON5, NAGLU, ZFR, MRPS18C, TADA2A, MRM2, PCNT, CEP97, NDUFB6, HAPSTR1, PEF1, PAQR6, LEMD2, ITGAV, MKRN1, PARN, OR6B3, PARD6B, LCMT1, BBLN, NSMCE2, NFYA, NSMCE1, OR6C6, ATF1,
LEMD3, RELA, MED13, UBA5, BLM, OR4N2, CEP85, LTAP1, SMARCD1, GLRX3, HNF1B, NDUFA1, COQ5, BTAF1, NDUFS1, LARS2, ATN1, TMSB10, DDN, VCF2, AARS2, MRPL24, NDUFAF7, WRN, MTFMT,
LLPH, TWF1, ZZZ3, CCP110, STXBP3, INS, TSFM, GLRX5, TEDC2, PTP4A1, PTGES3, MRPL19, TSLIG3B, PIK3R4, UFL1, MAP1LC3B, CNN2, BCS1L, NSMCE4A, KNTC1, TUBE1, HIGD2A, MRPL9, SCNM1, ZFAND5,
KRT83, TDP2, FBLIM1, MZF1, MRPS26, HSD17B10, GNAQ, NDUFB11, NFKBIE, MRPL44, MRPS31, DCTN1, UBB, NF2, KAT6A, C8orf33, KAT7, NDUFS3, NDUFA10, CEP43, MRPS35, ANKRD49, COX6B1, MIPEP, CACNB3,
CYB5R4, GJA3, ARID2, CIAO2A, RPUSD4, HOXC5, GCN1, AURKAIP1, SCAF1, OR4K1, COX11, MT1F, PPP6R3, UBE2H, METTL17, FARS2, SMARCA4, UQCR11, RHBDF1, SSX5, SELENOH, UBE2S, MDM2, PARL, ARID1B,
ZNF695, PRUNE1, OR2M7, CASC3, ATP5PF, GAGE12H, TAF1D, KHSRP, KLF5, CRYGD, TYRO3, TFAP4, TCF7, TSPYL5, UFM1, RAC3, LIG1, SUZ12, SEPTIN14, SLC25A5, MCMBP, NSUN4, TIPRL, MRPL2, MRPL47,
KIAA1143, YEATS2, H2BC3, SLC30A9, MRPL20, MRPS25, VEZF1, NONO, MRPL23, GFM1, PSMG1, TEFM, IER3IP1, KCTD10
